Disease: brachydactyly type A1D
Species: Xenopus tropicalis
Database: Alliance of Genome Resources disease annotations
Description: A brachydactyly type A1 that has material basis in heterozygous mutation in the BMPR1B gene on chromosome 4q22.
Identifier: DOID:0110978
Synonyms: BDA1D; brachydactyly type A1, D
Parent terms: is a brachydactyly type A1; is a genetic disease
Evidence codes: IEA electronic annotation

Associated genes (1):
- bmpr1b (bone morphogenetic protein receptor type 1B): implicated via orthology, IEA based on BMPR1B (Hsa)
